Galloflavin
Homo sapiens, Probes & Drugs

Targets (17):
- APEX1 (apurinic/apyrimidinic endodeoxyribonuclease 1): biochemical pActivity 6.65
- CASP6 (caspase 6): biochemical pActivity 6.32
- CASP7 (caspase 7): cellular pActivity 5.63
- FBXO3 (F-box protein 3): biochemical pActivity 5.55
- FFP: biochemical pActivity 5.3
- GAA (alpha glucosidase): biochemical pActivity 5.05
- INPPL1 (inositol polyphosphate phosphatase like 1): biochemical pActivity 5.66
- KDM4E (lysine demethylase 4E): biochemical pActivity 5.4
- L3MBTL1 (L3MBTL histone methyl-lysine binding protein 1): biochemical pActivity 6.5
- MAPT (microtubule associated protein tau): biochemical pActivity 5.18
- POLB (DNA polymerase beta): biochemical pActivity 6.45
- RECQL (RecQ like helicase): biochemical pActivity 5.35
- TDP1 (tyrosyl-DNA phosphodiesterase 1): biochemical pActivity 6.5
- TGR: biochemical pActivity 4.9
- TNNC1 (troponin C1, slow skeletal and cardiac type): biochemical pActivity 5.5
- TNNI3 (troponin I3, cardiac type): biochemical pActivity 5.5
- TNNT2 (troponin T2, cardiac type): biochemical pActivity 5.5
